Organism: Homo sapiens
Source: Enrichr library ChEA 2022
Set type: target genes near binding peaks of a transcription factor in ChIP experiments
Resource: https://maayanlab.cloud/chea3/

Genes (2422):
STYX, NLRP10, MDM2, RSRC2, DNAJA2, GNPTG, RB1, SLC7A6, BCL7A, PCGF5, GPR137, GFER, NIPA1, DCLRE1C, HERC1, PUSL1, PRIM1, KCNAB2, M6PR, IDI1, GOLT1B, UBE4B, AP4E1, PAFAH1B1, MMP15,
ADRB1, CNNM2, ZNF239, TFAM, GLRX3, SNAPIN, ZNF821, ATP6V0D1, SORT1, ATP6V0B, YY1AP1, SAAL1, PXMP2, TMEM106C, ANKLE2, IGHMBP2, PCCA, TMEM117, ATP1B1, BUD13, CCDC38, PPFIBP2, TMEM59, CKLF, NCDN,
CSRP2, MCM10, USP12, SPG11, PHRF1, AVPI1, FAF1, TRIP11, MGAT2, ROGDI, UQCRH, CSTF3, MEF2D, SETD6, CKS1B, PHKB, PRDM16, GABARAPL2, MEX3B, VKORC1, SART1, GEMIN4, GPR135, BRMS1, ZNF410,
PSD, NDUFB10, PTP4A2, HSP90B1, SART3, TRIM46, TAF12, OCA2, RPL21, DCLRE1B, FMNL3, FNBP1L, PDHX, ZBTB42, ARL1, UBFD1, SETD3, NDFIP2, RNF169, FNTB, KCNC4, RAB4A, DDX23, MTA2, POLR1D,
ST7L, TMPO, DLGAP5, PAFAH1B2, GJA3, UPF3A, FBXO33, NADK, VPS26A, LEPROT, ODF2L, CYP27B1, EDARADD, ANKRD13D, ARL6IP1, PTHLH, NFYB, AEN, PCID2, DDX51, DRC8, TET1, TMEM170A, DICER1, ITGB3BP,
PTPMT1, RSPRY1, PPIB, CMPK1, LRP8, GLS2, ABCB10, RBM15, SAV1, NADSYN1, HMX3, RGS10, TIGD3, CCDC85B, AMDHD2, POU2F1, MGA, TIRAP, FAM168A, MRPL21, MAPK1IP1L, WDR74, SLC7A1, YBX2, SHPK,
FBXL19, LIN9, ZBTB44, OGFOD2, PLXNA2, WDFY2, RAVER2, ARHGEF7, MAGI3, PRPF40B, ELK4, FANCI, STARD10, DEPDC1, REEP3, PYGL, PRKACB, SLC9D1, APEX1, NIPA2, MPHOSPH6, TM6SF1, CUL4A, ATG2A, THNSL1,
ISCU, RBBP6, TXLNA, NUDT7, ACBD6, NFAT5, TOMM20, E4F1, PDE1B, CD55, LDB1, SLC11A2, HSPA2, SEC61A2, PABPC3, HDDC3, WWP2, TUBA1B, DNAJC3, AKAP10, ZNF202, AP3S2, DHX9, C2CD3, PRDM2,
SEC11A, TUBGCP5, PSTK, TRAF7, AHNAK, CDKN2C, KLF13, ZBTB4, ASCL2, GNL2, NANOG, KIF18A, SSRP1, GLIPR1L2, RNF34, RPAP2, RPL23A, TRPT1, ALDH18A1, SAMD4A, CHAC1, FGGY, JUN, KCNK13, FLVCR1,
INTS4, ASPM, RABIF, BNIP2, EIF3M, FLOT2, CORO1C, CTBP2, TNFRSF14, DYRK3, CENPN, KBTBD7, HCFC2, MSTO1, MED9, PLK3, MYF6, CDC42BPB, SNIP1, LRRC49, GTF2F2, GPR88, SGPP1, NEUROG3, TATDN3,
TUBGCP2, GCLM, ANGPTL5, MCAM, NDE1, SLC2A4, PRR4, SF3B3, PRDM10, CCDC7, PSMD13, CHMP4A, CISD1, CYB5R2, ZFP3, PTER, CUEDC2, ITPR2, SETD1A, TAF5, PUS7L, EIF2B1, MANEAL, METTL3, UBR4,
ERCC5, PANK1, SLC6A5, CIT, MLEC, SENP3, POLE, PLAU, KIF21B, PRDX1, SSX2IP, MIPEP, PRKCZ, AKR1A1, RPS6KC1, ZMYM5, ANKRD13C, TSR1, RUNX3, IPO7, RCBTB2, DAP3, ARHGEF17, DEAF1, MAP2K1,
CALM1, OTUD7B, FAM24B, CDC50B, ZNF644, TMED8, TMEM138, ZNF263, SAC3D1, ESD, SHOC2, PEX10, MON1B, MASTL, OTUD3, NET1, ZC3H12C, BOLA1, PRPF19, FKBP3, GLB1L3, BANP, HDGF, CREBZF, SMAD6,
NUSAP1, PIGV, SEPHS1, EXOC8, MORN1, ZFYVE21, GTF3A, ARHGAP11B, ZNF32, ZMYM1, ZNF689, GNB1, ZNF26, SLC25A11, ZNF692, NVL, NUBP1, AQP6, TACSTD2, CRYL1, TEX9, CNOT2, ENDOD1, CAPZA1, SESN3,
BET1L, OIP5, ARIH1, PDS5B, POLE2, GPR157, SPAG5, APOLD1, SNW1, EXOSC1, GNB5, XPOT, GCHFR, JMJD8, BICD1, STK33, LHPP, RWDD3, NIT1, CDC20, EIF2B2, PPP1R12A, CTNS, PAN2, DGAT2,
TSC2, LRRC27, NT5M, SASS6, SSBP3, NT5C2, HYLS1, CREBBP, MIB2, CARHSP1, ZSCAN29, INPP5A, TRAF4, UCHL3, MAPKAPK2, ZNF276, PIGK, RBM7, GSTO2, ZNF22, AGL, SLC3A2, ZFP1, UBR7, CKAP4,
PPCDC, RASSF7, MARCKSL1, NOL9, INPP5F, ENO1, IRF2BP2, UAP1, HNRNPH3, GDI2, TUBGCP3, IDE, PAWR, MRPS34, PHTF1, UVRAG, SLC9A1, LBR, NDUFS3, SFPQ, RDX, HIRIP3, TMOD3, PPP2R5E, RAD51AP1,
GBP7, RPS6KB2, RCC2, USP5, PACS1, PLK1, SAXO6, SLC43A3, VDAC2, ZNF436, TRAPPC4, ZNF710, DDX55, PRMT7, TAOK3, PTPRU, TOR3A, ADORA2B, PYGO2, KCNA3, NCOR1, VIM, NMRAL1, CPT2, USP22,
ADAM12, DLST, ZNF764, PRKCH, FBXL3, TMED2, FRAT1, LUC7L, EXOC6, CMIP, TRAF3, ACP2, WNK1, CTDSPL2, FHOD1, DDX19A, JMJD4, COX8A, PBLD, PIK3R3, GNPNAT1, SNX27, ERLIN1, MAGOHB, TMEM179B,
ADIPOR1, TRMT5, PPIF, HMG20A, SCYL3, PALB2, CORO1B, TPT1, BCL2L10, TFB2M, NBPF3, DDI2, CLP1, SIRT3, FBXO34, FOXM1, ACOT7, FBXO42, OSBPL8, RNF31, ISCA2, MTF2, ORAI1, RPRD2, TRUB1,
RHEBL1, TMBIM4, CCDC88C, SNRPA1, ST3GAL4, ULK2, PEBP1, PIK3CD, LRRC51, ERC1, WBP11, PTGES3, OPN3, SGSM2, COQ6, SCAMP5, SNTB2, GALNT2, MYH10, EPC1, ATAD3B, IPO5, BCAR1, BTBD10, PTS,
VCL, FADS2, IREB2, CHST6, MAPK8IP3, MDM4, RPAP3, RAD54L, SAMD13, APH1A, ACD, SBF2, RPS6KA4, RNH1, CCDC87, CPNE7, BIRC2, FAM76A, USP21, RAB11FIP2, VPS37C, QSER1, GRIN2A, PTPN11, NFKB2,
PIK3AP1, LAMC1, PTMS, ZNF518A, PINK1, NIP7, CIB2, SCMH1, CHD8, RASD1, CHEK1, DNAJC17, ZDHHC13, MAP3K6, CACHD1, USP33, PPTC7, TM9SF2, PHLDA3, BUB1B, SYT11, HOXC6, ZNF594, PRKAB2, TWF1,
OTUB2, LYPLAL1, PMF1, AVEN, EDC4, TNFRSF8, YAP1, SNAP47, SLC8A3, PARD6A, FLII, RCBTB1, RNF187, CDC7, VPS33A, EGLN3, YTHDF2, PNRC2, KIN, ARFGAP2, FOXO1, POLR2C, KPNA3, GTF2A1, ANAPC5,
ARHGEF12, NRGN, AMFR, ATP8B2, ZFPL1, PAAF1, LEMD3, USP2, RPL26, KCTD13, DHRS12, TMEM220, CPSF2, LRRK2, DUSP5, LRP4, COX4I1, VASH1, CTSC, B4GALNT1, ADAM10, ALG10, CHD1L, GMEB1, LRRC47,
PRR14, PGBD2, GRK5, TM9SF1, STUB1, CUTC, ZBTB41, CKB, CSGALNACT2, CUL5, SFN, HEXA, EEF2K, ZMYM2, HSP90AA1, ZZZ3, RCE1, ARL6IP4, ZNF670, FXR2, ZNHIT2, KBTBD4, MORF4L1, KIF11, CHFR,
ARGLU1, NQO1, RPL13, LGTN, ZNF747, ZNF500, ERRFI1, HCN3, NSMCE4A, RCN2, NPHP4, TTF2, USP10, ATP6V0A2, PGM1, COX10, HSF4, UBE2N, RTKN2, ADCK1, TMEM63A, CHORDC1, ADCY9, GATM, SYVN1,
TMEM51, POU2AF1, ELOVL1, B4GALT2, PDIA3, CLN5, PFKFB3, APLP2, GAN, FADS1, TMED5, IRAK4, CACNA1E, TSNAXIP1, PSMA3, NANOS1, GALE, PTGER3, SFXN2, CCDC83, PRMT6, CCDC6, SP1, PPP2R1B, MRTO4,
DOCK9, SLC30A1, TAF5L, CACNB2, ISLR2, PRPF38A, FDPS, NLRP14, ZNF695, DDB2, ITPK1, OLFML2B, CROCC, TBC1D10B, PPT1, ATG16L2, ULK1, SLC39A13, RAB1B, RAB34, PHKG2, FGR, TPM1, SYT7, LEPR,
MTCH2, TDRKH, SOCS4, RPL36AL, RER1, ZNF18, REC8, TBK1, HS2ST1, FBXL8, MNAT1, CDAN1, CLEC16A, ZNF10, SLC25A15, DDAH1, GSTZ1, ADAM15, CDR2, CDCA5, UBQLN4, E2F7, SLTM, SPA17, RABEP2,
ZNF697, TXNDC16, FOXD2, CGRRF1, PGD, CCND2, URB2, TYSND1, EIF3J, HSPA8, COPS3, TTLL7, LCOR, LTB4R2, SLC12A4, TSSK3, CINP, RPS6KA1, CENPV, COL16A1, KIF21A, SPATA1, DDX6, IQGAP3, CLSPN,
PELP1, MGMT, ARPC5, KRTCAP2, GPR137C, SIGIRR, ELK3, GGA2, CREB3L4, CKAP5, KLHDC4, NRXN2, BTBD7, BTAF1, FBXO21, ACTR6, SMYD4, SUCLA2, ZNF678, SPG7, RNF166, MYO3A, ZFP36L1, DENR, PAX6,
TPR, NRBF2, PIAS3, GALC, UBL3, NEK3, STAMBPL1, TMEM39B, CDK2, LYSMD4, MNS1, BIVM, EML1, ENO2, VTI1B, IRAK3, FUT8, CSDE1, APIP, GALNS, MRPL16, PYCARD, FAHD1, RNF121, GTPBP4,
LMO4, ANG, BAIAP3, ICMT, SPG21, ECHDC2, ISG20L2, NUDT16L1, TMEM208, FANCA, DDX11, SLC16A1, SYNM, XPNPEP1, S1PR1, POLR2A, RHOT2, NR2C1, PHF23, KIF26B, CEMP1, INF2, MRPL23, COXFA4L2, NOC3L,
NUP98, CHPT1, TAS1R1, BRD7, BMPR1A, ETFA, AKTIP, CRIP1, CYP2R1, ERMAP, GRHL3, TMEM134, SLC43A2, AKIRIN1, KIAA0513, FGF9, SENP1, UEVLD, RAP1B, MED4, PPM1H, KTN1, ZMYND12, SLC46A3, SNX1,
TOR1AIP1, OSGEP, PRPF38B, ASCL1, PANX1, DUSP12, NIN, MAN2A2, NAV2, SPSB3, ATP2A1, MAN1A2, IL10RA, CNN3, CTH, DDB1, CWF19L1, ATP2A2, TXNDC11, ZFAND6, BRF1, PI4K2A, STAM, PDZD7, VAMP1,
SEPHS2, RNASEH2B, KLHDC2, SPRYD3, DMXL2, PLCB3, TOP3A, ARID1A, PLXNC1, ANKRD10, ZBTB25, POU4F1, RHOV, DHRS13, MYO9A, DARS2, KIF5B, TSPAN14, CDKN1B, ASRGL1, ITPKA, PSMC3, PDE8A, CCPG1, EI24,
RRN3, TGFBR3, MRPL46, THYN1, PARN, ZNF219, CCDC82, MYL6, PRCP, CPSF6, GTF2H3, PNMA1, STOML1, MVK, TTC19, DPYD, USP15, IRF8, TM2D3, GPR3, RNPS1, TPM3, SF3B4, PFAS, DDX59,
FBXO22, FTH1, ARF1, MAP3K9, ALOX5, PRDX6, GADD45A, IVNS1ABP, CHTF18, WDHD1, TMED3, ATPAF1, SRR, CLYBL, DNM1L, KCNMB4, MTHFSD, UBN1, PRMT3, TAS2R13, NLRC5, AKAP13, KIF2C, NCAPD3, ARNT2,
NRAS, UBE2I, ZNF267, SMC3, TRIM45, FIBP, ST8SIA6, MKI67, TMEM200B, FAM78B, HPS1, CPEB3, CHMP1A, ZDHHC18, SPNS1, PRPF8, GALNT4, ZNF384, FUS, CCDC92, PFN1, UNG, HFM1, IQCC, PCGF6,
SLC38A6, NUDT8, FADS3, ITFG2, RAN, RBBP5, ZC3H14, HOXC4, SOCS1, GATC, TPCN2, SLC25A16, FRMD8, EFCAB7, MTMR6, NAE1, KCTD12, ZNF624, ATXN2, PSMD7, PRC1, NME3, ILK, ZNF768, AURKAIP1,
VPS35, COTL1, FBXW4, ARID5B, NETO2, OXA1L, MRPS35, MAGOH, PGP, RFC3, AK2, TRAPPC2L, DDX24, HOXC5, EXPH5, CTCF, ZNF684, ADAT1, ABHD2, TAF10, SNRNP40, ZBTB1, ZNF668, SFXN4, THAP11,
SPATS2, ZNF326, SF3B2, CAMKK1, RSU1, RBM4, POU3F1, UBE2T, MAX, DVL2, PABPC4, SLC36A4, ANGEL1, DUSP16, GAPDH, WWOX, GINS3, CCNB2, TMEM109, PHF12, B3GAT3, ATP2A3, PDE4DIP, SLC25A33, AMN1,
JDP2, MFN2, SMCR8, RAB3GAP2, EFNB2, SSH1, WAC, SPEN, FICD, CAPRIN1, PAK6, RASSF3, KATNAL1, SKI, TRAPPC1, TGDS, ATL1, PHF13, RPAIN, RUFY2, MAP7D1, NR1H3, FEN1, UCHL5, EHD1,
CD46, HRK, SEMA4B, ELAC2, LNX2, PPIH, TERF2IP, COX5A, FAM76B, SLC15A3, ZNF140, NOC2L, DNAJC1, PARP16, DRAP1, ANP32E, UACA, NAGPA, BTBD1, FOXRED1, CDK2AP2, AKAP5, TMEM25, POFUT4, MAP3K8,
KIF17, E2F2, EPS8, SRM, TSSC4, MTG1, RNF2, TIPIN, MNT, ATP1A1, RSF1, TBC1D4, FSIP1, CCDC34, E2F8, ABCC4, PFKP, TMED10, NPC2, NOC4L, DUSP23, VMA12, ZMYM4, SLC48A1, NDUFV1,
TRAPPC3, BCL10, SRGAP1, GCH1, DDX54, FBXO28, KCNA1, MEF2A, NUTF2, THEM4, MOV10, ATP7B, SLK, TFAP4, SBK1, SRRM2, HECTD2, BAMBI, POLR3C, FNDC5, UBL7, RPLP0, ZNF215, ZFHX3, DENND1B,
DRC4, BRI3BP, SNX6, STX6, CD2BP2, PPM1A, ALG8, GNS, PDLIM1, NFYC, ZDHHC1, TMCC2, LRRC8D, PIP5K1A, RCCD1, AMDHD1, MTHFD1, PARS2, DEGS1, SNAP23, FADD, CFL2, OVCA2, LDHA, EIF4B,
SMG5, CREG1, KIAA0753, ZKSCAN2, WNT10B, ZNF785, ITFG1, NEK9, NUF2, COMMD4, ATP13A2, RTF1, POU2F3, NUP88, SIAE, HSPA14, INTS7, CACYBP, PIP4K2C, RBM14, FJX1, PPP1CA, DHX38, FOXG1, ACAT1,
DNA2, IPO13, HSPA6, GLMN, ARHGEF11, USP24, SLC38A1, ZNF75A, MMACHC, HAS3, ASPHD1, POLR2L, KLHL21, TESK2, RLF, NUP37, IARS2, RNF111, CIDEB, ZCCHC8, RNPEP, DNAJC6, SLC25A35, HMGB1, DCDC1,
GAS2L3, ZNRF1, VPS29, WNT1, ZDHHC16, MAP3K12, YEATS4, ADO, TMEM54, DDOST, BRCA2, CHSY1, NTHL1, ANGEL2, TMEM11, PHYH, LCMT2, SAMD8, USF1, FKBP2, PLD2, GLTPD2, NUBP2, UCP2, TXNL4B,
SLC35D1, NTRK1, ACIN1, ZMYND11, NCAM1, BMP4, SOAT1, TIAL1, ARG2, TMEM80, NUDT17, TSPAN15, MESP2, BCDIN3D, LAMP1, CCDC90B, WDR59, COX15, CSMD2, CHKA, BUB3, DCLRE1A, TRIM13, GPN2, PLLP,
ING1, UBE2Q2, GINS2, VPS13D, ADM, RFXAP, DNAJC11, PPRC1, TRDMT1, METTL9, FOXF1, TLCD1, COQ7, ALKBH5, CENPT, PDZD8, ZC3H12A, FAM53B, RHOU, PARP2, ANO6, PLEKHO1, ABI1, MLLT10, DENND2C,
IL4R, LETMD1, SF3A3, OAS3, USP1, PC, VAV3, NLRP6, PTPN9, RASSF8, DPF2, CBFB, SPAG7, CAND1, ZNF605, IER5, MMAB, CDK10, ALG9, VPS11, KCTD3, SSH3, CRY1, DLG5, GOLGA8B,
PPP2R5A, SLAIN1, TRIM11, MUC1, UBE3A, CSRP1, APAF1, CWC15, XRCC3, ZDHHC17, AIP, MINPP1, VPS4A, MGST3, CCT3, MIER1, SPRED1, VANGL1, LTB4R, TSLIG3B, PPFIA1, GNG5, CCT2, IQCK, ST3GAL3,
RPS2, CD63, ZNF688, ARRB1, POU6F1, RECQL, HS3ST3B1, CDC73, THOC6, MTMR10, PUS1, LIG4, ZNF593, S100A13, CCNDBP1, GDF3, ELL3, KCNMA1, CHD9, TRIP4, ADD3, CCNY, FOSL1, HMOX2, NDUFC2,
UTP20, DHTKD1, CHD4, EIF4G3, YIF1A, CFL1, NECAP2, PIGC, CHCHD1, FLVCR2, CBL, MAP2K5, EEA1, HDAC1, L2HGDH, DHRS1, LDHB, PTEN, S100A11, MAD2L2, SLC25A28, STIL, TPCN1, OGDHL, PGM2L1,
MRPS11, CCNK, PROCA1, TPI1, ZW10, ENOX1, YARS2, GLRX2, VPS26B, TNFSF11, KLF6, ZNF25, SAMD11, ZNF195, PSME2, EML5, NASP, ATF7IP, GABPB1, YRDC, PCSK7, TMEM107, ZNF646, AHDC1, AIDA,
CDK4, TTC13, NEDD4, NCOA4, NUP107, RNFT2, DFFA, APRT, MAP6, MIS12, DYNC1H1, KHDRBS1, ARL2, VPS37B, BTG1, YPEL3, DHCR24, TM7SF2, PANK4, ARHGAP17, RNF26, MT2A, CDC16, PA2G4, TCF25,
ECD, ARV1, RELA, FOXN3, EBF3, WDR89, TMEM9, SLC45A3, JRKL, POGK, SOX13, TSEN15, BAG5, DNTTIP2, THAP10, HHAT, PPCS, MAPKAPK5, ATF1, MLLT11, MYO1E, POMP, DRC10, IPO4, INTS5,
DUT, ATXN2L, MTR, SLC7A8, ARID2, DERA, TMEM222, SOCS2, TRPM7, FAM161B, ZNF669, GPR158, GPHN, POLR3E, GPN3, NDUFA12, OAZ2, TP53, RCOR3, ARL5B, JMJD1C, ZFYVE27, ZCCHC17, ATG2B, ZNF598,
PYCR2, SYNE2, PIF1, VEZT, DECR2, DNAH10, FGFR1OP2, RPL4, ARID3B, TP73, ETNK1, HELLS, CDKN3, NAP1L1, CDKN1C, DHRS7, FLYWCH2, DOCK7, DNAJB12, CD58, VPS45, BMF, RNF115, TAF1A, ESPN,
DRG2, TDP1, NDST2, HNRNPU, USP28, PDSS1, TMEM126B, SLC7A6OS, PLOD1, ALOXE3, IDH3A, DAPK2, KRAS, B3GALT6, CPNE2, KAZALD1, KITLG, RANBP10, SH2D4B, INSM2, FBXO31, COCH, TOLLIP, ERP29, LRRC20,
PLEKHA1, CKAP2, HECTD1, OR2L13, MLXIP, TERF2, FAS, DNMBP, SORL1, EDC3, UBAC2, UNC45A, DEPDC4, PALMD, CMTM4, KLC2, SPATA2L, SDS, BNIP3, GNPAT, PARP6, ANKRD13A, ABCB9, ASCC1, PSMA5,
APOA1, AMN, HRAS, RACGAP1, RASSF5, PNN, CDT1, TC2N, PDXDC1, RAD52, RNASEH2C, SLC43A1, GBP3, GPSM2, CCDC77, PSMB2, FUT4, YAF2, TRIM33, SCCPDH, SHC1, DHCR7, VAMP4, COMMD3, UCK2,
MRPL20, EID3, ATAD3A, POLG, HAGH, ZBTB17, ZNF248, SIAH1, NUMB, SLC12A6, RERE, DNAJA3, NUCKS1, NXN, MTA1, PPP1R12B, MYO1C, RORA, CNOT1, GDE1, LPCAT3, UBTD1, SSU72, PGAM5, CEP290,
SLC9A5, TXNDC17, N4BP1, CAPRIN2, SFXN3, SUFU, RASA3, CCS, METAP2, GFI1, MAZ, FAR1, TARBP1, LITAF, TCTN2, MINK1, PCP4L1, HMGN2, CEP55, TNFRSF18, ABHD13, MAPDA, NPAT, TPP2, MRPL43,
RAB35, MYCBP, FLAD1, ACYP1, YWHAE, PRRG4, PGAM1, USP48, PTBP2, CLIP1, ACOT4, STK32C, COMTD1, BCKDK, GLTP, PRKD1, TMEM102, VPS36, FAM20B, NFATC2IP, P2RX4, SUV39H2, TAGLN2, CCDC122, BTRC,
KLHL25, HECTD3, COG2, XKR8, LRRK1, SLC35A3, CENPF, TULP3, SERBP1, PAQR4, ZFP91, LAG3, KIFAP3, ZNF839, ZC3H18, SHMT2, CYB5D1, ZNF687, LRRC40, EXOSC10, ALKBH8, RPP30, RHOF, MRPS21, FAM81A,
SLC7A5, CAP1, TTC17, PPP1R8, MOAP1, PIGH, CYLD, GLG1, IGF1R, NCAPD2, TTC9C, ALG10B, LHX4, TCP11L1, RNASE4, KIAA0319L, CTSD, TPRG1L, SLC38A2, RAD9A, PIGL, UNKL, SIRT1, GPT2, MXI1,
RASGRP1, TMEM219, SHCBP1, YLPM1, SETD1B, ECHS1, RAB27A, AQP11, TLL2, LDLRAP1, ALG11, RPUSD1, COG8, LRFN4, SEMA7A, ENTPD7, DYNC1LI2, DTL, ZNF287, PRKAB1, SGMS1, ZNF770, ESPL1, POLA2, FBXL14,
GABARAP, CPAP, RNF10, PATL1, RNF40, ZNF23, ATP10A, PCBP2, CHID1, RSL1D1, DNAJC9, HARBI1, RBM4B, NGRN, ATRNL1, TMTC3, EIF4G2, POMT2, ATE1, SIVA1, TM7SF3, KIF14, GABPB2, DCUN1D5, SLC25A29,
TNKS2, HIPK1, GSPT1, TIPRL, CHRNA5, WIF1, RAB3IP, FGD6, TMEM135, PKN2, ATL3, COG4, TROAP, ADK, C1QBP, GSTP1, UNC93B1, LRCH1, PLEKHH1, GLCE, ACAD8, NDUFB1, LPGAT1, ALG6, TTC22,
MYBBP1A, RPS25, ZFYVE19, WDR76, ZDHHC24, BIRC3, PIH1D2, MAPK7, VASH2, ISL2, VTI1A, EID1, PUM1, RELT, MFAP1, API5, HP1BP3, FEM1B, LRRC56, UBB, SACK1G, SMG6, POGZ, PEX19, ZWINT,
WDR90, RPA1, BLOC1S2, MANSC1, DDX21, MUTYH, OSBP, TSC22D1, MESP1, CCNT1, TTLL10, TNFRSF1B, DCUN1D3, MAST2, MC1R, ANKS3, CEP152, NDUFAF1, AGTRAP, SRCAP, GLOD4, ACTR1A, RAD51, ANKFY1, NID1,
NFKBIA, MMS19, SNRNP25, TDRD1, ALG5, TP53BP2, HNRNPA1, RAB11FIP3, SUDS3, PSPC1, MUS81, NMB, SNX19, SH3GLB1, CD1D, VAT1L, ZDHHC6, F2, CH25H, RBM17, GPR180, LRRC42, EFHD2, FRAT2, DYNLL1,
PARP1, DDX20, RPLP2, ZNF174, ZNF143, STIM1, CCDC18, SNX22, SFT2D2, AKR7A2, MEIS2, AAAS, TTC12, LLPH, ADARB2, INPP5K, NTN3, NXF1, PRDM4, PLSCR3, TBC1D15, TALDO1, RIC8A, PARK7, BLM,
FANCM, NUDT22, IPO9, TSLIG1, ZSWIM7, SUPT16H, RPL27A, ZSCAN2, EHD4, NGB, PMVK, GDPD5, TRAPPC6B, APBB1IP, TMEM121, LGMN, SLC16A13, DDHD1, SYT15, ECE1, INO80E, CDC42SE1, CCAR1, CFDP1, ASAH2B,
NHLRC2, TSG101, TRIM44, ZEB1, LRRC8C, RAB11A, SMG7, GON4L, EME2, WDR47, INTS6, CLK3, RPA2, RIMKLB, HPS5, STK24, ORMDL2, RPS8, RNF151, ZNF691, RHOG, CNPY2, ERH, PIAS1, DVL1,
NTAN1, NUDT4, TMBIM6, OSBPL9, NEK2, GLUL, ARF6, DENND5A, TM9SF3, SPECC1, MTHFS, TINF2, ENO3, ARRB2, SLC39A9, FAM149B1, CRK, NAP1L4, SLC27A3, TMCC3, NUCB2, AURKB, PFDN2, RBBP4, PPP3CB,
STT3A, DIABLO, CAMKK2, RSBN1, PLA2G15, PSMA1, TBC1D12, RBM34, PDCD7, EIF3F, CALHM2, PTGER2, PARP4, COQ10A, HIPK3, KIF20B, CCDC15, RGS6, GAB2, SMARCC2, AK7, EIF5, DCUN1D2, NBPF1, N4BP2L1,
ATPAF2, KLHL12, TAX1BP3, THRAP3, PSMD9, CLCC1, RPS13, UBE2J2, SCYL2, ARL2BP, COPS7A, NDEL1, ZNF664, CCNJ, WEE1, CDC42EP2, SETDB2, CBX5, ULK3, DIAPH3, WSB1, SPRYD4, NRXN3, NUMA1, POLD3,
WDTC1, DR1, USP31, NEDD1, MPDU1, IFT38, STMN1, HNRNPUL2, CNTROB, SLC24A4, CLN6, RTN3, SENP8, TELO2, FDX1, GANAB, TMEM116, TFDP1, BLOC1S1, FAM174B, TGFB3, CDCA4, RBL2, TRNAU1AP, XPO4,
YY1, DHODH, RFC5, MCL1, TIMELESS, CENPL, USP3, AFG2B, ZNF511, DHDDS, HMX2, ETV3, NGDN, RNF214, FKBP4, NENF, DEXI, ANKRD16, FBXL15, PITRM1, RRM1, B3GALNT2, RNF19B, CCNF, KCNH1,
GPAM, MIXL1, ENAH, CASP7, RPS6KA5, TIMM22, HIC1, TSNAX, SIPA1, FANK1, LRRC57, ZFP90, ACADM, ATXN7L2, PTDSS2, AIFM2, TDRD3, KIF1B, DDX50, TBX6, KLHL17, UBE2G1, AP4B1, WNT11, RAD9B,
TBCEL, PSEN2, ACBD5, TMEM53, TSPAN3, DYRK2, FCHSD2, ATM, ANKRD26, SH2B3, TRIAP1, HOXC8, TCF12, EP400, DPH5, MLH3, PRKAG1, CEPT1, EIF4EBP2, NUP160, RABGGTA, ITPKB, EXOSC6, IMP3, CDH5,
KIF5A, EED, ZDHHC7, NUP133, UROD, HPDL, SEZ6L2, MYO5A, MTFMT, ID3, PPME1, CAMTA1, BCAR3, FAH, ADAM8, UBXN11, MYOD1, TRADD, KNTC1, RNF141, ZNF214, ACTN3, LATS2, AKAP11, DDIT4,
INCENP, NOB1, VRK1, TBL3, METRN, IFT25, DYNLRB2, ACBD7, CYP46A1, CR1L, VDR, ZNF84, PDF, SDF4, KIF23, HERPUD1, CCNL2, CEP57, ARL3, FLYWCH1, TBC1D2B, DNAH3, HIF1A, TOE1, MRPL11,
ABCD3, KLC1, DMAP1, TDG, CLCN7, CDC14A, GSTO1, PDIK1L, CPNE8, POLDIP2, KLF5, DNAJC24, YME1L1, ADPGK, SLC2A13, RBM26, SLC35E3, RAI1, WDR37, MLKL, CSTF2T, ANKRD52, RAB40C, SCN8A, ALDH2,
EEF1G, GTF2H1, RASL11A, RGL1, CAMK1D, TRIM9, EXO1, TAF3, CDCA8, NUDT15, HMBS, ITGA11, RAP2A, ZNF268, TUBA1C, MCOLN3, DIS3L, CNTNAP4, ZNF33A, TUFM, EXOC5, ZDHHC5, CCDC59, TARBP2, GPR68,
PER1, DDX19B, CORO7, POLR3K, PRPF39, ABCA3, HCFC1R1, OPTN, EARS2, PAPOLA, ZNF200, GRID1, PHF21A, ALDOA, RIMKLA, IFIT5, TRAF6, ALDH3A2, RPP38, ACTA2, RNF167, DDX10, SF1, FBN1, MAPKBP1,
FLI1, ATOH7, COPB1, NUP93, KLHDC1, ARHGAP21, WDR24, SLC25A3, DPP3, SYDE2, SLC46A1, PRDX5, LRRC41, SH3BGRL3, TMEM9B, MAN2C1, IFI27L1, CLCNKB, IPMK, MAPK6, PACS2, TMEM201, TMEM120B, TSKU, CDCA3,
RASSF4, FAM111A, SCO1, BLNK, PABPN1, MGRN1, PCK2, EXOSC8, EIF3A, MRPL51, H6PD, DCTN5, TAOK2, SLC39A1, PRM3, MAP4K5, TTLL5, DERL2, MARK3, TSPAN4, TMEM97, WBP4, DBNDD1, CREM, FAM111B,
IQCH, SLC25A24, RANGRF, FBXW8, ESRRA, TNFRSF12A, BAD, FOS, NR2F2, BTBD6, FNDC3A, RAB6A, NSL1, ABHD4, HNRNPR, RPP25, CHAT, ARHGAP11A, ACSF3, EGR2, LYRM1, CAB39L, TNFRSF19, ARHGAP19, HHEX,
TUBGCP4, TCTN1, RUSC1, GCSH, CITED4, ATP11A, RCC1, ZWILCH, TMEM79, TTC4, DTWD1, PKMYT1, MYEF2, EBNA1BP2, CD59, ANKRD49, TP53BP1, MRPL37, FANCF, FOXN4, SLC37A2, NHLRC3, HNRNPF, PPA1, LRRC8B,
INSRR, NUDC, TMEM41B, SLC15A4, RYR2, NOLC1, AP2A2, SHMT1, NEK8, SULT1A1, SRRM1, RPLP1, ANXA2, MRPL17, STX4, IRF7, UBE2D1, LGALS3, PTPN6, BCL7C, RPS15A, PHLDA2, PRH1, DHRS7B, CHST11,
CLPB, PLCG2, USPL1, GLUD1, SRP54, MPHOSPH8, RRAGC, PTGS2, NSUN6, MVD, FH, FGFBP3, PHLDA1, RFWD3, AHCYL1, SNRPF, IDH2, ZNF672, GLRX5, RERG, BAZ1A, HSDL1

Gene list: E2F4 21247883 ChIP-Seq LYMPHOBLASTOID Human
Study: PMID:21247883
